Organism: Homo sapiens
Source: miRecords validated targets

Validated targets (1):
- ERBB2 (erb-b2 receptor tyrosine kinase 2): PMID 19486885

microRNA: hsa-miR-548d-3p
